autosomal recessive nonsyndromic deafness 15
Rattus norvegicus, Rat Genome Database disease ontology annotations

An autosomal recessive nonsyndromic deafness that has material basis in mutation in the GIPC3 gene on chromosome 19p13.

Identifier: DOID:0110470
Synonyms: autosomal recessive deafness 15; autosomal recessive deafness 72; autosomal recessive deafness 95; AUTOSOMAL RECESSIVE NONSYNDROMIC HEARING LOSS 15; DFMB15; DFNB15
Parent terms: is a autosomal recessive nonsyndromic deafness
Evidence codes: ISO sequence orthology

Genes annotated directly (1):
- Gipc3 (GIPC PDZ domain containing family, member 3): ISO from OMIM; ISO from CTD PMID:21326233; ISO from ClinVar PMID:23510777
